Organism: Danio rerio
Source: ZFIN single-gene phenotypes, by affected structure or process
Aspect: biological process

Genes whose perturbation gives this phenotype (3):
- ocrl (OCRL inositol polyphosphate-5-phosphatase): (decreased efficacy) WT + MO1-ocrl ZDB-PUB-200403-16
- pheta1 (PH domain containing endocytic trafficking adaptor 1): (decreased efficacy) pheta1<vt2/vt2> ZDB-PUB-200403-16
- pheta2 (PH domain containing endocytic trafficking adaptor 2): (decreased efficacy) pheta2<vt3/vt3> ZDB-PUB-200403-16

Phenotype: pinocytosis
An endocytosis process that results in the uptake of liquid material by cells from their external environment; literally 'cell drinking'. Liquid is enclosed in vesicles, called pinosomes, formed by invagination of the plasma membrane.
Identifier: GO:0006907
Synonyms: fluid-phase endocytosis
Parent terms: is a endocytosis
